microRNA set: GO0008277 regulation of g protein coupled receptor protein signaling pathway
Species: Homo sapiens
Database: miEAA, miRWalk GO mature

microRNAs (41):
- hsa-miR-421
- hsa-miR-373-3p
- hsa-miR-7-5p
- hsa-miR-133a-3p
- hsa-miR-615-3p
- hsa-miR-375-3p
- hsa-miR-454-3p
- hsa-miR-484
- hsa-let-7b-5p
- hsa-miR-1-3p
- hsa-miR-423-5p
- hsa-miR-124-3p
- hsa-miR-148b-3p
- hsa-miR-183-5p
- hsa-miR-215-5p
- hsa-miR-197-3p
- hsa-miR-361-5p
- hsa-miR-126-3p
- hsa-miR-92a-3p
- hsa-miR-25-3p
- hsa-miR-22-3p
- hsa-miR-26a-5p
- hsa-miR-652-3p
- hsa-miR-326
- hsa-miR-9-3p
- hsa-miR-19a-3p
- hsa-miR-138-5p
- hsa-miR-877-5p
- hsa-miR-769-5p
- hsa-miR-30d-5p
- hsa-miR-149-5p
- hsa-miR-26b-5p
- hsa-miR-192-5p
- hsa-miR-186-5p
- hsa-miR-30c-5p
- hsa-miR-320a-3p
- hsa-miR-128-3p
- hsa-miR-335-5p
- hsa-miR-142-3p
- hsa-miR-941
- hsa-miR-98-5p
